Organism: Rattus norvegicus
Source: Rat Genome Database disease ontology annotations
Evidence codes: ISO sequence orthology

Genes annotated directly (1):
- Cnpy3 (canopy FGF signaling regulator 3): ISO from OMIM

Disease: developmental and epileptic encephalopathy 60
A developmental and epileptic encephalopathy characterized by onset of infantile spasms, seizures, or myoclonus in the first months of life, hypsarrhythmia on EEG, and severe global developmental delay that has material basis in homozygous or compound heterozygous mutation in the CNPY3 gene on chromosome 6p.
Identifier: DOID:0080432
Synonyms: DEE60; early infantile epileptic encephalopathy 60; EIEE60
Parent terms: is a early infantile epileptic encephalopathy; is a autosomal recessive disease; is a developmental and epileptic encephalopathy
